# Nanog (Nanog homeobox)

Organism: Mus musculus
Source: DoRothEA
Confidence scale: A (highest, curated) to E (lowest, predicted from motifs or co-expression)

Confidence C, negative mode of regulation (5):
Cdx2 Cdc25a Cdk6 Gata4 Lamb1

Confidence C, positive mode of regulation (43):
- Prr16 (proline rich 16)
- Adgrv1 (adhesion G protein-coupled receptor V1)
- Adgrl2 (adhesion G protein-coupled receptor L2)
- Snrpn (small nuclear ribonucleoprotein N)
- Ldb2 (LIM domain binding 2)
- Cpne4 (copine IV)
- Dennd2b (DENN domain containing 2B)
- Gcnt2 (glucosaminyl (N-acetyl) transferase 2)
- Pakap (paralemmin A kinase anchor protein)
- Cdh18 (cadherin 18)
- Cachd1 (cache domain containing 1)
- Dlg2 (discs large MAGUK scaffold protein 2)
- Magi2 (membrane associated guanylate kinase, WW and PDZ domain containing 2)
- L1td1 (LINE-1 type transposase domain containing 1)
- Kdr (kinase insert domain protein receptor)
- Bcar3 (breast cancer anti-estrogen resistance 3)
- Tiam2 (T cell lymphoma invasion and metastasis 2)
- Pou5f1 (POU domain, class 5, transcription factor 1)
- Epb41l3 (erythrocyte membrane protein band 4.1 like 3)
- Runx1t1 (RUNX1 translocation partner 1)
- Med12l (mediator complex subunit 12-like)
- Shroom3 (shroom family member 3)
- Ccnd1 (cyclin D1)
- Nrxn3 (neurexin III)
- Atxn7l1 (ataxin 7-like 1)
- Limch1 (LIM and calponin homology domains 1)
- Cntnap2 (contactin associated protein-like 2)
- Syne2 (spectrin repeat containing, nuclear envelope 2)
- Tcf4 (transcription factor 4)
- Jmjd1c (jumonji domain containing 1C)
- Sorcs1 (sortilin-related VPS10 domain containing receptor 1)
- Fat1 (FAT atypical cadherin 1)
- Nbea (neurobeachin)
- Vps13a (vacuolar protein sorting 13A)
- Rabgap1l (RAB GTPase activating protein 1-like)
- Gpc6 (glypican 6)
- Hdac9 (histone deacetylase 9)
- Cdkal1 (CDK5 regulatory subunit associated protein 1-like 1)
- Igf2bp3 (insulin-like growth factor 2 mRNA binding protein 3)
- Tacc2 (transforming, acidic coiled-coil containing protein 2)
- Patj (PATJ, crumbs cell polarity complex component)
- Rnf38 (ring finger protein 38)
- Mpped2 (metallophosphoesterase domain containing 2)
